Gene list: SPTLC3
Species: Homo sapiens
Database: Harmonizome dataset Pathway Commons Protein-Protein Interactions
Description: serine palmitoyltransferase, long chain base subunit 3. The SPTLC3 gene encodes an isoform of the third subunit of serine palmitoyltransferase (SPT; EC 2.3.1.50), which catalyzes the rate-limiting step of the de novo synthesis of sphingolipids (Hornemann et al., 2006 [PubMed 17023427]). SPT contains 2 main subunits: the common SPTLC1 subunit (MIM 605712) and either SPTLC2 (MIM 605713) or its isoform SPTLC2L (SPTLC3), depending on the tissue in which biosynthesis occurs (Hornemann et al., 2006 [PubMed 17023427]). There are also 2 highly related isoforms of a third subunit, SSSPTA (MIM 613540) and SSSPTB (MIM 610412), that confer acyl-CoA preference of the SPT enzyme and are essential for maximal enzyme activity (Han et al., 2009 [PubMed 19416851]).[supplied by OMIM, Nov 2010] (NCBI Entrez Gene Database, 55304)
Link: http://www.ncbi.nlm.nih.gov/gene/55304
Set type: interacting protein
Association: protein-protein associations from low-throughput or high-throughput protein-protein interaction data
Measurement: association by data aggregation

Genes (3):
- SPTLC1 (serine palmitoyltransferase long chain base subunit 1)
- SPTSSA (serine palmitoyltransferase small subunit A)
- SPTSSB (serine palmitoyltransferase small subunit B)
